RELA (RELA proto-oncogene, NF-kB subunit)
Homo sapiens, ChEA3 tissue library, innate immunity

Content: genes co-expressed with the factor in samples of this tissue

Co-expressed genes (300):
TICAM1, PML, NFKB2, IL15RA, RNF19B, GPR132, TRIP10, NECTIN2, ARID5A, TRAF1, ICAM1, BCL3, TNIP1, RIPK1, SLC25A28, ELK1, SLAMF7, SOD2, SHFL, STAT4, PNRC1, SBNO2, ZC3H12A, ADORA2A, GCH1,
TNFAIP2, ANKLE2, PTPN1, UBE2Z, ZBTB42, TNFAIP8, TDRD7, ELOVL7, CDC42EP2, B4GALT5, TRAF3IP2, MAMLD1, TMEM63B, CD274, GRAMD1A, DHX58, SOCS1, TNFAIP3, PANX1, STX5, TNIP3, SMIM3, PIM3, HELZ2, GBP2,
TP53INP2, IL4R, ABTB2, IL27, TJP2, DRAM1, IL7, PPP3CC, OGFR, ZNRF2, SOCS3, EHD1, CCL4, PFKFB3, ZNFX1, DNAJB6, WTAP, BATF2, DYRK3, NOCT, PHF11, IL15, PARP12, N4BP2L1, TRIM25,
KLF9, APOL1, SLCO3A1, OASL, LITAF, IL1RN, CD40, TNFSF9, TRIM26, PTGIR, SAV1, LACTB, NEURL3, ACOD1, ADA, PRPF3, STAT5A, ELL, PTGES3P1, ACOX3, IL10, NINJ1, HIVEP2, LCP2, HLX,
RIGI, SPSB1, SSTR2, ZNF277, CGAS, HS3ST3B1, APOL2, SLC41A2, SCN1B, ABI1, TMEM106A, CANT1, DCP1A, RELB, IFIH1, SLC2A6, MSC, RTP4, PDGFRL, PLAGL2, WI2-1896O14.1, ATP10A, IFI44, TMEM185B, RNF31,
CYRIA, HERC6, CMPK2, LRRC32, NAPA, CTNNBL1, RHBDF2, TMEM217, TNIP2, SLC9A8, ITPKC, HAPLN3, CHMP4B, CR1L, SNN, CHST7, IL10RA, MX2, FKRP, MB21D2, DTX2, ELF4, CNP, ZHX2, MICALL1,
BCL2A1, NOD1, CLCF1, GMEB2, CCDC9, TRADD, SPATA2, STK17A, MAP3K8, N4BP1, SLAMF1, PTX3, FPGS, CASP4, MMP19, MOV10, RDH14, ARL5B, MEFV, MASTL, NFKBIA, DDX60L, NIPAL4, ARL8B, RHCG,
GTF2B, SPHK1, IRAK2, GTPBP1, SQOR, ATXN7L1, BLZF1, NAMPT, DYNLT1, ADPRS, RIPK2, CFLAR, NKX3-1, LRRFIP2, NDST2, PLSCR1, ANTXR2, WBP4, RP11-465B22.3, KMO, GBP1P1, RP11-726G1.1, OSR2, PPP1R15B, AMPD3,
FAM186B, FSD1L, MOB3C, NFKB1, DNAAF1, VPS9D1, CDK9, CYP7B1, GGN, ETV7, STRIP2, RHOU, ISG20, TSPAN33, CD44, RBM22, LILRB2, LAMB3, PTGS2, CCRL2, CASP5, ZC3H3, ZC3HAV1, HCG4P11, CCL3,
TENT2, PELI1, RP11-274B21.3, SGPP2, IRF1, YRDC, PSTPIP2, RIN2, APOL6, C11orf96, EPOP, SMAD7, RBBP8, RND1, RBM17, STX11, C2orf76, PIM1, MAD2L1BP, EIF1B, CCDC71L, MGAM, TICAM2, HES4, ELL2,
RBM7, PALM2AKAP2, MARCHF9, DUSP2, GBP1, RAPGEF2, PI4K2B, KRT8P31, SPINDOC, HESX1, CH17-472G23.4, BAG1, GADD45B, LIMK2, CYP21A2, CYLD, FUT4, CASP7, SP140L, HLA-F, IL1R1, RSAD2, PGM5, LSS, PRDM8,
NBN, TP53BP2, HDX, HERC5, RABGEF1, ARHGEF11, BANP, PDSS1, CCL4L2, ERO1B, TRIM21, UBE2S, SRC, G0S2, TRMT44, PARP10, ATF5, IFI35, CCL5, CCNJ, TBC1D22B, CMTR1, PLAGL1, PLAUR, CFAP99
